Relations of Homo sapiens CD300C in curated interaction databases, through Pathway Commons

CD300C interacts with ATP12A (IntAct/BioGRID) [PMID 26186194, 28514442, 33961781]; CD300A (IntAct) [PMID 20959446]; CD300E (IntAct) [PMID 20959446]; CD300LB (IntAct) [PMID 20959446, 29051512]; CD300LF (IntAct) [PMID 20959446]; FAM210A (IntAct/BioGRID) [PMID 26186194, 28514442, 33961781]; FAM210B (IntAct/BioGRID) [PMID 32296183]; FCER1G (IntAct) [PMID 20959446, 22291008]; GOPC (IntAct/BioGRID) [PMID 21988832]; GPR151 (IntAct/BioGRID) [PMID 32296183]; GPR42 (IntAct/BioGRID) [PMID 32296183]; LEPROTL1 (IntAct/BioGRID) [PMID 32296183]; MED20 (IntAct/BioGRID) [PMID 21988832]; MEST (IntAct/BioGRID) [PMID 21988832]; MGST1 (BioGRID) [PMID 33961781]; SMPD2 (BioGRID) [PMID 33961781]; TMEM167B (IntAct/BioGRID) [PMID 32296183]; TNNC2 (BioGRID) [PMID 33961781]; TYROBP (IntAct) [PMID 22291008]; UNC93A (IntAct/BioGRID) [PMID 32296183].